Gene list: clathrin coat of endocytic vesicle
Species: Homo sapiens
Database: Harmonizome dataset GO Cellular Component Annotations 2025
Description: A clathrin coat found on an endocytic vesicle. (Gene Ontology, GO_0030128)
Link: http://amigo.geneontology.org/amigo/term/GO:0030128
Set type: cellular component
Association: gene-cellular component associations from curated gene annotations
Measurement: association by literature curation

Genes (10):
- SGIP1 (SH3GL interacting endocytic adaptor 1)
- STON2 (stonin 2)
- AP2A2 (adaptor related protein complex 2 subunit alpha 2)
- SLC18A3 (solute carrier family 18 member A3)
- STON1 (stonin 1)
- AP2S1 (adaptor related protein complex 2 subunit sigma 1)
- AP2B1 (adaptor related protein complex 2 subunit beta 1)
- AP2M1 (adaptor related protein complex 2 subunit mu 1)
- TBC1D5 (TBC1 domain family member 5)
- AP2A1 (adaptor related protein complex 2 subunit alpha 1)
